# Highly expressed in Osteocyte

Organism: Homo sapiens
Source: miEAA, Cellular miRNAome Highly expressed mature

microRNAs (12):
- hsa-let-7a-5p
- hsa-let-7f-5p
- hsa-miR-100-5p
- hsa-miR-10b-5p
- hsa-miR-125b-5p
- hsa-miR-127-3p
- hsa-miR-143-3p
- hsa-miR-199a-3p
- hsa-miR-21-5p
- hsa-miR-22-3p
- hsa-miR-27a-3p
- hsa-miR-99b-5p
